Organism: Xenopus tropicalis
Source: Gene Ontology annotations
Aspect: biological process
Evidence codes: IBA biological aspect of ancestor; IEA electronic annotation

Genes annotated directly (1):
- mff: acts upstream of or within, IEA | involved in, IBA

Genes annotated directly: involved in, IBA (5):
LOC116412398 mief1 mief2 mul1 pgam5

GO term: positive regulation of mitochondrial fission
Any process that increases the rate, frequency or extent of mitochondrial fission. Mitochondrial fission is the division of a mitochondrion within a cell to form two or more separate mitochondrial compartments.
Identifier: GO:0090141
Synonyms: positive regulation of mitochondrial division
Parent terms: is a positive regulation of organelle organization; is a positive regulation of developmental process; is a regulation of mitochondrial fission
Regulates: positively regulates mitochondrial fission
